Gene set: abnormality of alanine metabolism
Species: Homo sapiens
Database: Harmonizome dataset HPO Gene-Disease Associations
Description: An abnormality of an alanine metabolic process. (Human Phenotype Ontology, HP_0010916)
Link: http://compbio.charite.de/hpoweb/showterm?id=HP:0010916
Set type: phenotype
Association: gene-phenotype associations by mapping disease genes to disease phenotypes
Measurement: association by data aggregation

Genes (8):
- CA5A (carbonic anhydrase 5A)
- MTO1 (mitochondrial tRNA translation optimization 1)
- PDHX (pyruvate dehydrogenase complex component X)
- MRPL3 (mitochondrial ribosomal protein L3)
- PDHA1 (pyruvate dehydrogenase E1 subunit alpha 1)
- TMEM70 (transmembrane protein 70)
- FBXL4 (F-box and leucine rich repeat protein 4)
- PC (pyruvate carboxylase)
